Disease: autosomal dominant osteopetrosis 1
Species: Homo sapiens
Database: Rat Genome Database disease ontology annotations
Description: An osteopetrosis characterized by autosomal dominant inheritance of generalized osteosclerosis that is most pronounced in the cranial vault, absence of increased fractures and has material basis in heterozygous mutation in the LRP5 gene on chromosome 11q13.
Identifier: DOID:0110937
Synonyms: autosomal dominant osteopetrosis type 1; autosomal dominant osteopetrosis, type I; OPTA1
Parent terms: is a autosomal dominant disease; is a osteopetrosis
Evidence codes: EXP inferred from experiment; IAGP association of genotype and phenotype

Genes annotated directly (2):
- CLCNKB (chloride voltage-gated channel Kb): IAGP from ClinVar PMID:25741868
- LRP5 (LDL receptor related protein 5): EXP from CTD; IAGP from ClinVar; IAGP from OMIM; 14 more
